# lipf

Organism: Homo sapiens
Source: Harmonizome dataset GeneRIF Biological Term Annotations
Set type: biological term
Association: gene-biological term associations from literature-supported statements describing functions of genes
Measurement: association by literature curation

lipase, gastric. This gene encodes gastric lipase, an enzyme involved in the digestion of dietary triglycerides in the gastrointestinal tract, and responsible for 30% of fat digestion processes occurring in human. It is secreted by gastric chief cells in the fundic mucosa of the stomach, and it hydrolyzes the ester bonds of triglycerides under acidic pH conditions. The gene is a member of a conserved gene family of lipases that play distinct roles in neutral lipid metabolism. Several transcript variants encoding different isoforms have been found for this gene. [provided by RefSeq, Nov 2010] (NCBI Entrez Gene Database, 8513)

Genes (8):
- KLF4 (KLF transcription factor 4)
- INHBA (inhibin subunit beta A)
- LIPF (lipase F, gastric type)
- THY1 (Thy-1 cell surface antigen)
- SST (somatostatin)
- CHGA (chromogranin A)
- SERPINH1 (serpin family H member 1)
- GPX3 (glutathione peroxidase 3)
